activation of MAPKK activity (GO:0000186)
Danio rerio, FishEnrichr library GO Biological Process GeneRIF

Set type: genes linked to the term through PubMed papers that mention both

Genes (12):
nfe2l2a, nlk2, araf, exoc5, prmt6, lurap1, nqo1, gadd45aa, dvl2, mapk1, lef1, mapk3
